Organism: Homo sapiens
Source: DisGeNET, curated associations
Class: Disease or Syndrome

Associated genes (5):
- MESP2 (mesoderm posterior bHLH transcription factor 2): score 0.60; CTD, GENOMICS_ENGLAND; 2 papers
- DLL3 (delta like canonical Notch ligand 3): score 0.52; CTD; 0 papers
- RIPPLY2 (ripply transcriptional repressor 2): score 0.50; CTD; 0 papers
- HES7 (hes family bHLH transcription factor 7): score 0.31; CTD; 0 papers
- LFNG (LFNG O-fucosylpeptide 3-beta-N-acetylglucosaminyltransferase): score 0.30; CTD; 0 papers

Disease: SPONDYLOCOSTAL DYSOSTOSIS, AUTOSOMAL RECESSIVE 2
UMLS: C1837549
